response to nicotine
Gallus gallus, Gene Ontology annotations

Any process that results in a change in state or activity of a cell or an organism (in terms of movement, secretion, enzyme production, gene expression, etc.) as a result of a nicotine stimulus.

Identifier: GO:0035094
Parent terms: is a response to chemical
Child terms with annotated genes: behavioral response to nicotine (5); cellular response to nicotine (3)
Aspect: biological process
Evidence codes: IBA biological aspect of ancestor; IEA electronic annotation; ISS sequence or structural similarity

Genes annotated directly (2):
- CHRNA4 (cholinergic receptor nicotinic alpha 4 subunit): involved in, IBA; IEA
- CHRNA7 (cholinergic receptor nicotinic alpha 7 subunit): involved in, ISS PMID:8145738

Genes annotated directly: involved in, IBA (6):
- CHRNA6 (cholinergic receptor nicotinic alpha 6 subunit)
- CHRNA5 (cholinergic receptor nicotinic alpha 5 subunit)
- CHRNA2 (cholinergic receptor nicotinic alpha 2 subunit)
- CHRNA1 (cholinergic receptor nicotinic alpha 1 subunit)
- CHRNA3 (cholinergic receptor nicotinic alpha 3 subunit)
- CHRNB3 (cholinergic receptor nicotinic beta 3 subunit)

Genes annotated directly: involved in, IEA (4):
- BCL2 (BCL2 apoptosis regulator)
- CHRNB2 (cholinergic receptor nicotinic beta 2 subunit)
- HMOX1 (heme oxygenase 1)
- MAPK3 (mitogen-activated protein kinase 3)

Further genes annotated to more specific terms (3):
B2M, TAS2R40, NFKB1
